Kinase: MET (MET proto-oncogene, receptor tyrosine kinase)
Organism: Homo sapiens
Source: KEA3, PhosD.All library
Content: substrates predicted by PhosD

Predicted substrates (281):
LRIG1, SOCS6, POU2F1, VAV2, BCAR1, EPS8, MYLK, TNK2, PTPN6, AXL, ZAP70, ARRB2, TRAF7, PHOX2A, LCP2, DNMT1, MAPK8IP3, RBBP7, VAV3, LTK, DNM2, STAT5B, BTK, ARAP1, SH2D3C,
CACNB2, PTK2B, TP73, ERBB2, CTTN, IGF1R, ASAP1, ELAVL1, AKT1, MAPK1, PLCG2, TNS4, DCC, SHANK2, PRKDC, PDGFRB, MID1, F13A1, GSK3B, KIT, CSF2RB, GRAP2, EPB41, FGR, PIK3CG,
SPTAN1, MPL, CHD7, MET, EPOR, LRRK1, ABL2, JAK2, TRIP10, NFKB1, SHD, FCGR1A, PTPRG, LYN, PRKCD, VAV1, CDK16, STK11, DOK1, PIK3R2, MAPKAPK2, CSF1R, BIN1, EPS8L2, PASK,
FRS2, FYN, SH2B1, IL2RB, CEACAM1, ARHGAP26, IRS2, SPTA1, ABL1, KDR, UBASH3A, EED, WASL, PTPN13, BLK, PLXNB3, PLXNB1, BRAF, IL4R, CD3E, CSK, FCGR2A, CBLB, SORBS3, YES1,
NTRK3, SIX3, MST1R, DOCK1, ITK, GAB2, KCNJ3, INSR, HNRNPH1, CDK7, RAF1, CDK6, DDB1, SNAP23, CORO1C, STAT3, DAG1, HSH2D, PTPN11, MAPK6, SHC2, SYK, MTA1, PRKCI, NTRK1,
SHB, GRK2, PRKCA, IFNAR1, STAP2, PRKACG, NEDD9, MAPK3, BCR, TXK, STAT1, WAS, KDM1A, VASP, INPP5D, CD22, SOCS2, TEC, PAK2, CBL, TNS1, PIAS1, PTPRB, EGFR, NTRK2,
TNS2, UBE2L3, SOS2, GRAP, RELA, PLCG1, SPTBN1, NCK1, MAPK4, NXPE4, KCNJ12, UBE2H, ATR, SOS1, DDR1, SH2D1A, GRB14, NCK2, INPPL1, TJP1, TLN1, FGD1, SH3PXD2A, ERBB3, PAN2,
TEK, PTPN3, DYRK1A, IL2RG, GAB1, MAPK9, PLXNB2, BCAR3, PTBP1, SHC1, PIK3R1, PTPRO, DAPK3, STAT5A, SIK1, HCK, PIK3C2B, DYRK1B, PIK3R3, PTPRK, MTA2, SH2D2A, DOK2, ZEB2, RASA1,
SH2D3A, MARK2, GRB2, SRSF7, SRPK1, ILK, NEO1, HNRNPD, IL6ST, PTK6, BLNK, UBE2I, ITGB4, PDPK1, FER, MATK, DCAF7, EPHA2, UBASH3B, FCGR2B, SUPT6H, STAP1, SH2B2, FES, GSK3A,
AURKA, SRC, IRS1, FLT4, SOCS1, MAP3K3, ARHGAP32, CBLC, SH3BP2, RBBP4, LRRK2, CD2AP, MAPK14, LIMK1, ARRB1, CAMKK2, TP53, CRK, BMX, NOXA1, GHR, SNAP25, BTRC, FCGR3A, SLA,
SH3KBP1, PAK1, FN1, SLA2, TNS3, GRB7, MAPK8, ASAP2, PRKACB, RET, FLT1, DDR2, MAP4K1, SHC4, SH2B3, CRKL, GATA4, ERBB4, LCK, AMPH, CSNK1G2, SH2D1B, PTK2, EEF2K, SHC3,
PTPRJ, SH3GLB1, ALK, AKAP13, DNM1, EZR
